Set: HP_MEDIASTINAL_LYMPHADENOPATHY
Species: Homo sapiens
Database: MSigDB 2026.2.Hs, Human Phenotype Ontology
Description: Mediastinal lymphadenopathy. Swelling of lymph nodes within the mediastinum, the central compartment of the thoracic cavities that contains the heart and the great vessels, the esophagus, and trachea and other structures including lymph nodes. [https://orcid.org/0000-0002-0736-9199]
Exact source: HP:0100721

Members (35):
AGR2, BCL10, BCL2, BCL6, BIRC3, BTNL2, CD4, CYBA, CYBB, CYBC1, EIF2AK4, EWSR1, FOXP1, HLA-B, HLA-DPB1, HLA-DRB1, IRF1, IRF4, MAGT1, MALT1, NCF1, NCF2, NCF4, P4HA2, PIK3CG,
PRKCD, PTCRA, PTPN22, RASGRP1, SDHA, SDHB, SDHC, TERT, TRAF3, WT1
